Disease: Leber congenital amaurosis 14
Species: Homo sapiens
Database: Alliance of Genome Resources disease annotations
Description: A Leber congenital amaurosis that has material basis in mutation in the LRAT gene on chromosome 4q31.
Identifier: DOID:0110188
Synonyms: LCA14; LRAT-RELATED CONDITION; LRAT-RELATED DISORDERS
Parent terms: is a autosomal recessive disease; is a retinitis pigmentosa; is a Leber congenital amaurosis
Evidence codes: IAGP association of genotype and phenotype; IEA electronic annotation

Associated genes (1):
- LRAT (lecithin retinol acyltransferase): implicated via orthology, IEA based on Lrat (Mmu) | implicated, IAGP
